# positive regulation of cell cycle phase transition

Organism: Homo sapiens
Source: Harmonizome dataset GO Biological Process Annotations 2015
Set type: biological process

Any process that activates or increases the frequency, rate or extent of cell cycle phase transition. (Gene Ontology, GO_1901989)

Genes (47):
AIF1, ANKRD17, ANXA1, APEX1, APP, BRD4, CCND1, CDC45, CDC6, CDC7, CDK10, CDK4, CUL3, CUL4A, CUL4B, CYP1A1, DBF4B, DDX3X, DLGAP5, ESPL1, KCNA5, LSM10, LSM11, MDM2, MEPCE,
MTBP, NSMCE2, PBX1, PHOX2B, PLCB1, PLK1, PLRG1, PPP1R1C, PTEN, RAB11A, RAD51B, RAD51C, RB1, RCC2, SIN3A, SMC5, STXBP4, TMOD3, UBE2E2, VPS4B, WNT10B, ZNF16

Link: http://amigo.geneontology.org/amigo/term/GO:1901989
